ventricular cardiac muscle tissue development
Homo sapiens, Gene Ontology annotations

The process whose specific outcome is the progression of ventricular cardiac muscle over time, from its formation to the mature structure.

Identifier: GO:0003229
Synonyms: ventricular myocardium development
Parent terms: is a cardiac muscle tissue development
Child terms with annotated genes: His-Purkinje system development (6); Purkinje myocyte development (2); bundle of His development (5); ventricular cardiac muscle tissue morphogenesis (38)
Aspect: biological process
Evidence codes: IEA electronic annotation; ISS sequence or structural similarity

Genes annotated directly (4):
- ADAMTS9 (ADAM metallopeptidase with thrombospondin type 1 motif 9): involved in, ISS
- MBD1 (methyl-CpG binding domain protein 1): involved in, IEA
- MBD2 (methyl-CpG binding domain protein 2): involved in, IEA
- MBD3 (methyl-CpG binding domain protein 3): involved in, IEA

Further genes annotated to more specific terms (43):
- BMP10 (bone morphogenetic protein 10)
- BMPR1A (bone morphogenetic protein receptor type 1A)
- DLL4 (delta like canonical Notch ligand 4)
- DSG2 (desmoglein 2)
- DSP (desmoplakin)
- EDNRA (endothelin receptor type A)
- ENG (endoglin)
- FGFR2 (fibroblast growth factor receptor 2)
- FKBP1A (FKBP prolyl isomerase 1A)
- FOXH1 (forkhead box H1)
- HAND1 (heart and neural crest derivatives expressed 1)
- HOPX (HOP homeobox)
- ID2 (inhibitor of DNA binding 2)
- IRX3 (iroquois homeobox 3)
- ISL1 (ISL LIM homeobox 1)
- LRP2 (LDL receptor related protein 2)
- MED1 (mediator complex subunit 1)
- MYBPC3 (myosin binding protein C3)
- MYH6 (myosin heavy chain 6)
- MYH7 (myosin heavy chain 7)
- MYL2 (myosin light chain 2)
- MYL3 (myosin light chain 3)
- NKX2-5 (NK2 homeobox 5)
- NOG (noggin)
- NOTCH1 (notch receptor 1)
- NRG1 (neuregulin 1)
- PKP2 (plakophilin 2)
- POU4F1 (POU class 4 homeobox 1)
- PROX1 (prospero homeobox 1)
- RBPJ (recombination signal binding protein for immunoglobulin kappa J region)
- RYR2 (ryanodine receptor 2)
- SMAD4 (SMAD family member 4)
- SMAD7 (SMAD family member 7)
- TBX5 (T-box transcription factor 5)
- TGFB1 (transforming growth factor beta 1)
- TGFB2 (transforming growth factor beta 2)
- TGFBR1 (transforming growth factor beta receptor 1)
- TGFBR3 (transforming growth factor beta receptor 3)
- TNNC1 (troponin C1, slow skeletal and cardiac type)
- TNNI3 (troponin I3, cardiac type)
- TNNT2 (troponin T2, cardiac type)
- TPM1 (tropomyosin 1)
- ZFPM2 (zinc finger protein, FOG family member 2)
